microRNA set: cleavage furrow ingression (GO:0036090)
Species: Homo sapiens
Database: miEAA, GO Annotations indirect mature

microRNAs (22):
- hsa-miR-10a-5p
- hsa-miR-10b-5p
- hsa-miR-1266-3p
- hsa-miR-1305
- hsa-miR-132-3p
- hsa-miR-1323
- hsa-miR-153-5p
- hsa-miR-193b-3p
- hsa-miR-212-3p
- hsa-miR-26b-5p
- hsa-miR-335-3p
- hsa-miR-3662
- hsa-miR-3671
- hsa-miR-4729
- hsa-miR-4762-5p
- hsa-miR-548o-3p
- hsa-miR-5696
- hsa-miR-607
- hsa-miR-6732-3p
- hsa-miR-676-5p
- hsa-miR-6883-3p
- hsa-miR-92a-3p
